# PMC3568013-1471-2105-13-128-S4.xls-STK24-Unnamed 15 STK24

Organism: Homo sapiens
Source: Enrichr library Rummagene kinases
Set type: gene sets mined from supplementary tables of open-access papers
Resource: https://rummagene.com/

Genes (16):
DDX5, G3BP2, JPH3, PDCD10, PDCD6IP, PPP2CA, PPP2R1A, PPP2R1B, SLMAP, STRIP1, STRIP2, STRN, STRN3, STRN4, SYNCRIP, ZBTB24

Study: PMC3568013
